Organism: Homo sapiens
Source: Enrichr library Rare Diseases AutoRIF ARCHS4 Predictions
Set type: genes associated with a disease
Resource: https://amp.pharm.mssm.edu/geneshot/

Genes (200):
ABCA7, ADAM8, ADAR, ADCY7, ADGRE2, ADGRE5, AKNA, AOAH, AP5B1, APBB1IP, APOBR, APOL3, ARAP1, ARHGAP25, ARHGAP27, ARHGAP30, ARHGAP4, ARHGAP45, ARHGAP9, ARHGEF1, ARID5A, ARPC1B, ARRB2, BCL3, BTN3A1,
BTN3A3, CARD11, CASP4, CCDC88B, CD3E, CD4, CD48, CD53, CDC42SE1, CORO1A, CRTC2, CSF2RB, CSK, CTSS, CYBA, CYTH1, CYTH4, DEF6, DENND1C, DENND4B, DHX58, DOCK2, DOCK8, DOK3, DTX3L,
EFHD2, EHBP1L1, EHD1, ELF4, ELL, EML3, ETS1, EVI2B, FBRS, FGR, FMNL1, GAK, GBP2, GMIP, GNAI2, GPSM3, GRAMD1A, GRK2, GRK6, HCK, HCLS1, HELZ2, HLA-A, HLA-B, HLA-E,
ICAM3, IKZF1, IL10RA, IL16, IL17RA, IL4R, IRF1, IRF5, IRF9, ISG20, ITGAL, ITGAX, JAK3, KDM2A, KLF13, LAPTM5, LCP1, LCP2, LGALS9, LILRB2, LILRB3, LITAF, LRCH4, LSP1, LYN,
MAN2B1, MGAT1, MOB3A, MSN, MX2, MYO1F, MYO1G, MYO9B, NADK, NBEAL2, NCF1, NCF1B, NCF2, NCKAP1L, NFKB1, NFKB2, NINJ1, NLRC5, NOD2, OAS1, OAS2, OGFR, OSCAR, PARP10, PARP12,
PARP14, PARVG, PIK3AP1, PIK3CD, PIK3R5, PILRA, PLCB2, PPM1M, PPP1R18, PPP6R1, PRKCD, PRKCH, PSD4, PTK2B, PTPN6, PTPRC, RAC2, RASAL3, RASGRP2, RASSF5, RELB, RELT, RHOG, RIN3, RNF166,
RNF19B, RNF213, RPS6KA1, RUNX3, SAMD9, SASH3, SBNO2, SELPLG, SH3BP1, SHKBP1, SIPA1, SMAP2, SPI1, SQOR, STAT5A, STAT5B, STAT6, STK4, STX11, STXBP2, SUN2, TAGAP, TAP1, TCIRG1, TGFB1,
THEMIS2, TICAM1, TLR2, TLR8, TMC6, TMC8, TNFAIP2, TNFAIP8, TNFRSF14, TNFRSF1B, TNIP1, TRAF1, TRAPPC10, TRIM22, TRIM25, TYK2, TYMP, UNC13D, UNC93B1, VASP, VAV1, WAS, WIPF1, ZC3H12A, ZNFX1

Set: Trichoepithelioma multiple familial 2
